Organism: Saccharomyces cerevisiae S288C
Source: Gene Ontology annotations
Aspect: molecular function
Evidence codes: EXP inferred from experiment; IBA biological aspect of ancestor; IEA electronic annotation

Genes annotated directly (3):
- YGL185C (putative hydroxyacid dehydrogenase): enables, IBA
- GOR1: enables, EXP PMID:17173333; IEA; IBA
- YPL113C: enables, IBA

GO term: glyoxylate reductase (NADPH) activity
Catalysis of the reaction: glycolate + NADP+ = glyoxylate + NADPH + H+.
Identifier: GO:0030267
Parent terms: is a glyoxylate reductase activity
